hexameric IgM immunoglobulin complex
Rattus norvegicus, Gene Ontology annotations

A circulating form of IgM consisting of a hexamer of IgM core units with a single J chain polypeptide.

Identifier: GO:0071757
Synonyms: hexameric IgM antibody
Parent terms: is a IgM immunoglobulin complex, circulating
Aspect: cellular component
Evidence codes: ISO sequence orthology

Shown not to apply (1):
- Jchain (joining chain of multimeric IgA and IgM): part of, ISO
